# glycine hydroxymethyltransferase activity

Organism: Mus musculus
Source: Gene Ontology annotations
Aspect: molecular function
Evidence codes: IBA biological aspect of ancestor; IEA electronic annotation; IGI genetic interaction; IMP mutant phenotype; ISO sequence orthology; ISS sequence or structural similarity

Catalysis of the reaction: (6R)-5,10-methylene-5,6,7,8-tetrahydrofolate + glycine + H2O = (6S)-5,6,7,8-tetrahydrofolate + L-serine.

Genes annotated directly (2):
- Shmt2 (serine hydroxymethyltransferase 2 (mitochondrial)): enables, IGI with Shmt1 (occurs in nucleus) PMID:19513116; IMP (part of tetrahydrofolate interconversion; occurs in nucleus) PMID:19513116; IMP (part of tetrahydrofolate interconversion; occurs in mitochondrial matrix) PMID:34383924; IEA; 3 more
- Shmt1 (serine hydroxymethyltransferase 1 (soluble)): enables, IGI with Shmt2 (occurs in nucleus) PMID:19513116; IMP (part of tetrahydrofolate interconversion) PMID:19513116; IEA; ISS; 2 more

Identifier: GO:0004372
Parent terms: is a hydroxymethyl-, formyl- and related transferase activity
